PMC7403894 F3
Homo sapiens, Enrichr library PFOCR Pathways 2023

Study: PMC7403894
Set type: genes read from a pathway figure of a published paper
Resource: https://pfocr.wikipathways.org/

Genes (14):
IRAK4 HSF1 GSK3B IRAK1 TLR6 MYD88 TLR1 NLRP3 TLR2 TLR4 TLR8 TRAF3 TLR7 ACE2
